dauer larval development (GO:0040024)
Caenorhabditis elegans, WormEnrichr library GO Biological Process GeneRIF Predicted zscore

Set type: genes predicted for the term from their co-expression with genes already linked to it

Genes (200):
abts-3 acy-1 acy-3 aex-3 afd-1 alg-1 apa-2 atgp-1 attf-4 B0198.3 bam-2 bug-1 C11E4.6 C24A8.6 C34F6.10 camt-1 cbp-1 cdh-1 ceh-20 cfi-1 chd-7 che-12 che-3 ckr-2 cla-1
cpna-5 cst-2 ctbp-1 ctn-1 daf-19 daf-3 daf-5 ddr-2 dep-1 dgk-1 dgk-3 din-1 dip-2 dpy-21 dpy-23 dsh-1 dys-1 ebax-1 egl-10 egl-19 egl-2 egl-30 egl-8 exc-5 exc-7
F10E7.9 F10G8.8 F26F12.3 F28E10.1 F32B5.7 F33G12.6 F39C12.1 F46H5.4 F54C8.6 F57A8.1 fln-2 fmil-1 frm-3 frm-5.1 frm-7 gbb-1 gei-8 gfrl-1 gogo-1 grk-1 hda-4 hif-1 hlb-1 hlh-30 inx-1
jac-1 jmjd-3.1 jnk-1 jph-1 K02A6.3 K05F1.6 K09F5.6 klc-2 lad-2 ldb-1 let-526 lin-14 lin-17 lin-59 lit-1 lrch-1 lrk-1 lrp-2 M02E1.1 madd-2 magi-1 max-1 mig-10 mig-15 mig-38
mig-39 miz-1 mml-1 mpz-1 myrf-2 ncam-1 ncx-3 nhl-3 nhr-1 nlg-1 nlr-1 nrx-1 nsy-1 olrn-1 pac-1 pef-1 plc-1 plx-1 plx-2 pqn-41 pry-1 ptp-1 ptp-3 qui-1 R04E5.8
rbc-1 rbf-1 rgs-6 rhgf-1 rig-1 rpi-2 rpm-1 sad-1 sax-3 scd-1 sea-2 sem-4 set-16 set-19 shn-1 slo-1 sma-9 spc-1 spv-1 sup-37 syd-1 syd-2 syg-1 syg-2 T13H5.1
T14B1.1 T23F2.2 T28D6.4 tag-278 ten-1 tmc-1 toca-1 toe-4 tol-1 tpa-1 ttx-1 tub-2 twk-2 unc-10 unc-103 unc-104 unc-13 unc-14 unc-16 unc-2 unc-26 unc-31 unc-33 unc-36 unc-41
unc-44 unc-49 unc-51 unc-53 unc-68 unc-70 unc-73 unc-79 unc-80 unc-83 W03G11.4 W06H8.6 wdfy-3 Y39G10AR.11 Y43F8C.3 Y54G2A.26 Y64G10A.7 Y67D8C.9 Y73F8A.5 zag-1 ZC443.3 zfh-2 zfp-1 ZK287.1 zoo-1
